GSK2193613A
Homo sapiens, Probes & Drugs

Targets (4):
- BMP2K (BMP2 inducible kinase): inhibitor; biochemical pActivity 5.9
- MYLK3 (myosin light chain kinase 3): inhibitor; biochemical pActivity 5.99
- PDPK1 (3-phosphoinositide dependent protein kinase 1): biochemical pActivity 4.67
- TNIK (TRAF2 and NCK interacting kinase): inhibitor; biochemical pActivity 5.64
